# Eye-ocular Surface Cell

Organism: Homo sapiens
Source: Enrichr library Tabula Sapiens
Set type: marker genes of a cell type
Resource: https://tabula-sapiens-portal.ds.czbiohub.org/

Genes (100):
RPS24, GADD45B, RPL18A, RPL9, RPL7A, FTH1, RPS27A, IGFBP7, TGFBR2, RPL41, MT-CO2, RPS13, HLA-E, RPL37, RPL6, EEF1A1, TMSB10, TFPI, RPS21, RPL8, MT-ND2, RPS18, JUN, MT-CYB, HSP90AB1,
RPL14, RPS9, RPS6, RPL21, RPS7, MMRN1, RPS23, RPL3, RPS4X, KLF6, RPS3A, RPL13A, RPS27, FTL, RPL11, RPLP2, RPL37A, SOD2, TMSB4X, RPS15, RPS15A, MT-ND1, S100A10, RPL32, TIMP3,
IFITM3, RPL36, RPL34, RPL35A, IGFBP5, RPS8, FAU, AKAP12, RPS14, PTMA, RPL15, RPLP1, RPS28, MT-ND4, MT-CO1, VIM, RPL30, RPL18, RACK1, CCL21, RPS3, APP, FOS, B2M, JUND,
RPS11, RPS2, TFF3, RPL29, ZFP36, RPL19, MT-ND3, NFKBIA, RPS29, RPL5, RPL12, HLA-B, RPS19, CEBPD, S100A6, RPL27A, RPS16, RPL28, MT-CO3, RPL39, ATP5F1E, MT-ATP6, EIF1, TPT1, HSP90AA1
